# positive regulation of intracellular estrogen receptor signaling pathway

Organism: Rattus norvegicus
Source: Gene Ontology annotations
Aspect: biological process
Evidence codes: IBA biological aspect of ancestor; IEA electronic annotation; IMP mutant phenotype; ISO sequence orthology; ISS sequence or structural similarity

Any process that activates or increases the frequency, rate or extent of the activity of an intracellular estrogen receptor signaling pathway.

Genes annotated directly (10):
- Foxa1 (forkhead box A1): involved in, ISO
- Hdac1 (histone deacetylase 1): acts upstream of, ISO
- Hdac2 (histone deacetylase 2): acts upstream of, ISO
- Hdac6 (histone deacetylase 6): acts upstream of, ISO
- Kmt2d (lysine methyltransferase 2D): involved in, IEA; ISO
- Pagr1 (Paxip1-associated glutamate-rich protein 1): involved in, IBA; ISO
- Pak1 (p21 (RAC1) activated kinase 1): involved in, ISS; IEA; ISO
- Parp1 (poly (ADP-ribose) polymerase 1): involved in, IMP PMID:23493398
- Srarp (steroid receptor associated and regulated protein): involved in, IBA; ISO
- Wbp2 (WW domain binding protein 2): involved in, ISS; ISO

Genes annotated directly: acts upstream of or within, ISO (4):
Ar, Fshr, Med1, Skp2

Identifier: GO:0033148
Parent terms: is a positive regulation of intracellular steroid hormone receptor signaling pathway; is a regulation of intracellular estrogen receptor signaling pathway
Regulates: positively regulates estrogen receptor signaling pathway
